Organism: Caenorhabditis elegans
Source: Gene Ontology annotations
Aspect: molecular function
Evidence codes: IBA biological aspect of ancestor; IEA electronic annotation

Genes annotated directly (1):
- sur-5 (Acetoacetyl-CoA synthetase): enables, IEA; IBA

GO term: acetoacetate-CoA ligase activity
Catalysis of the reaction: acetoacetate + ATP + CoA = acetoacetyl-CoA + AMP + diphosphate + H+.
Identifier: GO:0030729
Synonyms: acetoacetyl-CoA synthetase activity
Parent terms: is a CoA-ligase activity
